positive regulation of growth (GO:0045927)
Caenorhabditis elegans, WormEnrichr library GO Biological Process GeneRIF Predicted zscore

Set type: genes predicted for the term from their co-expression with genes already linked to it

Genes (200):
afd-1, ama-1, atg-9, attf-3, B0511.12, bath-40, bltp-2, bris-1, C01F1.6, C06B8.7, cam-1, cbp-1, cdh-3, ced-1, chc-1, cip-2A, clh-5, clk-2, cmtr-1, cnk-1, cnt-2, cogc-1, cpt-1, csk-1, cyk-1,
cyld-1, daf-1, daf-2, daf-8, dagl-2, depd-5, dgk-4, dhhc-8, dip-2, egl-27, enpl-1, etr-1, F07C6.4, F13B12.6, F26F2.7, F28C1.3, F41H10.3, F56C9.10, farl-11, fbxl-3, fnip-2, frm-7, fzr-1, gap-3, gck-4,
gei-8, gex-3, gld-4, gldi-2, gldi-3, gly-7, hecd-1, hex-3, hgap-2, hmp-1, hmp-2, hpo-11, htt-1, hum-1, ikke-1, ilcr-2, inpp-4B, K10C3.4, larp-1, lat-1, let-526, let-711, let-765, lgl-1, lin-23,
lin-36, lin-41, lin-59, lrp-2, lst-6, M01B12.4, M03C11.3, M106.2, maco-1, magi-1, magu-1, marc-6, mask-1, max-2, mel-11, mig-38, mnk-1, mrck-1, mtm-10, mtm-3, mtm-5, nhl-2, npp-14, npp-7, par-1,
par-3, par-4, pdzd-8, pezo-1, phka-1, phkb-1, phkg-1, piki-1, pipp-4P, pis-1, pld-1, plx-1, ppk-3, pqn-20, pqn-87, ptc-1, rab-11.1, rabx-5, rbc-1, rbc-2, rbm-26, rde-12, reps-1, rga-9, rig-4,
rin-1, rle-1, rpm-1, sam-10, sax-7, scpr-1, sdc-3, sec-16A.1, sel-2, sel-5, set-16, skn-1, slmp-1, sma-9, snf-6, snx-13, spk-1, sptf-3, sqd-1, sqv-5, src-1, ssl-1, sup-17, sup-37, sur-2,
T24B8.7, taf-6.2, tat-5, tbc-14, tbc-20, tbc-9, tcer-1, ten-1, tftc-1, tmem-131, tol-1, top-3B, trpp-9, tsct-2, tsg-101, ttc-17, ttc-7, tub-2, ubxn-3, unc-116, unc-16, unc-26, unc-33, unc-34, unc-40,
unc-71, vab-1, vbh-1, vps-11, vps-15, vps-50, vps-54, W09D10.4, wnk-1, wve-1, Y17G7B.21, Y38C1BA.1, Y39A1A.22, Y41D4B.4, Y48G1C.8, Y50D7A.8, Y53F4B.18, Y56A3A.16, Y56A3A.2, Y71G10AR.4, Y71G12B.13, zfp-1, ZK688.5, zoo-1, zyg-9
